# L-aspartate biosynthetic process

Organism: Bos taurus
Source: Gene Ontology annotations
Aspect: biological process
Evidence codes: IBA biological aspect of ancestor; IEA electronic annotation

The chemical reactions and pathways resulting in the formation of aspartate, the anion derived from aspartic acid, 2-aminobutanedioic acid.

Genes annotated directly (3):
- ASPA (aspartoacylase): involved in, IEA
- GOT1 (glutamic-oxaloacetic transaminase 1): involved in, IBA
- GOT1L1 (glutamic-oxaloacetic transaminase 1 like 1): involved in, IBA

Identifier: GO:0006532
Synonyms: aspartate anabolism; aspartate biosynthesis; aspartate formation; aspartate synthesis
Parent terms: is a aspartate metabolic process; is a aspartate family amino acid biosynthetic process; is a dicarboxylic acid biosynthetic process
